GO term: cellular response to 2,3,7,8-tetrachlorodibenzodioxine
Species: Bos taurus
Database: Gene Ontology annotations
Description: Any process that results in a change in state or activity of a cell (in terms of movement, secretion, enzyme production, gene expression, etc.) as a result of a 2,3,7,8-tetrachlorodibenzodioxine stimulus.
Identifier: GO:1904613
Synonyms: cellular response to dioxin; cellular response to TCDD
Parent terms: is a cellular response to chemical stimulus; is a response to 2,3,7,8-tetrachlorodibenzodioxine
Aspect: biological process
Evidence codes: IEA electronic annotation

Genes annotated directly (1):
- SLC46A3 (solute carrier family 46 member 3): involved in, IEA
